Gene set: Dyspnea, Paroxysmal
Species: Homo sapiens
Database: Harmonizome dataset DisGeNET Gene-Disease Associations
Link: https://www.disgenet.org/browser/0/1/0/C0013405
Set type: disease
Association: gene-disease associations curated from genetic association studies
Measurement: genetic association by data aggregation from genome-wide association and other genetic association studies

Genes (16):
ACTA2 ELN FBN1 FOXE3 KCNA1 LOX MAT2A MFAP5 MYH11 MYLK PRKG1 SMAD3 TGFB2 TGFB3 TGFBR1 TGFBR2
